Curated Gene Ontology annotations of one organism
Evidence codes: IGI genetic interaction; ISS sequence or structural similarity

ATP hydrolysis activity (molecular function, GO:0016887)
- TEF3 (Elongation factor 3): enables, ISS

translation elongation factor activity (molecular function, GO:0003746)
- TEF3: enables, IGI with UniProtKB:P16521 PMID:39247690

cytoplasmic translational elongation (biological process, GO:0002182)
- TEF3: involved in, IGI with UniProtKB:P16521 PMID:39247690

Organism: Gonapodya prolifera JEL478
